Steroid biosynthesis
Homo sapiens, Harmonizome dataset WikiPathways Pathways 2024

Link: https://www.wikipathways.org/pathways/WP496.html
Set type: pathway
Association: protein-pathway associations from curated pathways
Measurement: association by literature curation

Genes (10):
CPN1, CYP17A1, F13B, HSD17B1, HSD17B2, HSD17B3, HSD17B4, HSD17B7, HSD3B1, HSD3B2
